# PhhR-1 iModulon

Organism: Pseudomonas aeruginosa PAO1
Source: iModulonDB, dataset precise411
Method: independent component analysis of an RNA expression compendium
Expression variance explained: 0.37%

Member genes:
- hpd (PA0865): 4-hydroxyphenylpyruvate dioxygenase [Amino acid transport and metabolism]
- aroP2 (PA0866): aromatic amino acid transporter AroP [Amino acid transport and metabolism]
- phhC (PA0870): aromatic amino acid aminotransferase [Amino acid transport and metabolism]
- phhB (PA0871): pterin-4-alpha-carbinolamine dehydratase [Coenzyme transport and metabolism]
- phhA (PA0872): phenylalanine 4-monooxygenase [Amino acid transport and metabolism]
- dhcB (PA2000): dehydrocarnitine CoA transferase subunit B [Lipid transport and metabolism]
- PA2006: major facilitator superfamily transporter [Carbohydrate transport and metabolism]
- maiA (PA2007): maleylacetoacetate isomerase [Post-translational modification, protein turnover,and chaperones]
- fahA (PA2008): fumarylacetoacetase [Secondary metabolites biosynthesis, transport, and catabolism]
- hmgA (PA2009): homogentisate 1,2-dioxygenase [Secondary metabolites biosynthesis, transport, and catabolism]
- hmgR (PA2010): transcriptional regulator [Transcription]

Regulator: PhhR or HmgR
Function: Phenylalanine, tyrosine and tryptophan biosynthesis
Category: Amino Acid and Nucleotide Biosynthesis
Overlap with the known regulon: precision 91%, recall 83%
